GO term: L-proline biosynthetic process
Species: Schizosaccharomyces pombe
Database: Gene Ontology annotations
Description: The chemical reactions and pathways resulting in the formation of L-proline, an L-enantiomer of a chiral, cyclic, nonessential alpha-amino acid found in peptide linkage in proteins.
Identifier: GO:0055129
Parent terms: is a L-proline metabolic process; is a glutamate family amino acid biosynthetic process
Aspect: biological process
Evidence codes: EXP inferred from experiment; IBA biological aspect of ancestor; IEA electronic annotation

Genes annotated directly (4):
- car2 (ornithine transaminase Car2): involved in, IEA
- pro1 (gamma-glutamyl phosphate reductase Pro1): involved in, EXP PMID:17248775; IEA
- pro2 (glutamate 5-kinase): involved in, EXP PMID:17248775; IEA; IBA
- pro3 (delta-1-pyrroline-5-carboxylate reductase): involved in, IEA; IBA
